Organism: Homo sapiens
Source: Harmonizome dataset TISSUES Text-mining Tissue Protein Expression Evidence Scores
Set type: tissue
Association: protein-tissue associations from automated text-mining of biomedical literature
Measurement: association by text-mining

Genes (740):
INS, GCG, IAPP, GCK, ABCC8, KCNJ11, SLC2A2, FOXM1, GAD2, GIP, PDX1, DPP4, HMX1, PAX4, NEUROG3, LAD1, NIT1, GLP1R, IRS2, HNF1A, SST, NEUROD1, IL1B, INSR, TCF7L2,
SLC30A8, MAFA, UCP2, PPY, PTPRN, FFAR1, G6PC2, HLA-DQB1, BTC, NKX2-2, LEP, TCF7, IRS1, WFS1, HNF1B, HNF4A, SYTL4, CD4, NKX6-1, GIPR, CDKAL1, CAPN10, AKT1, HLA-DQB3, IGF2BP2,
ISL1, HK1, IGF1, PTPN3, INSM2, FOXA2, FOXO1, GCKR, CASP3, HHEX, PPARG, RAPGEF4, GJD2, STX1A, MAPK8IP1, TNF, PC, TRAC, MTNR1B, NSF, KCNJ12, GAD1, PAX6, VPREB1, PCSK1,
GCGR, MNX1, GHRL, TXNIP, CPE, KCNJ8, HLA-DQA1, SOD2, HLA-DRB1, DDIT3, RAB27A, LEPR, MAF, GPD2, RAB3A, MAFB, NNT, GLIS3, GPR119, PTPRD, PTPN12, FAM3B, HLA-B, FASLG, CLTRN,
RETN, ADCY2, DNAH8, JUN, CCND2, PTPN11, ENSA, PTF1A, C2CD4B, CAT, SLC30A10, KRT19, PPARA, HLA-C, XBP1, PSMA4, ICA1, ATF6, EIF2S1, PCSK2, STXBP1, OGT, PASK, CDC123, ERN1,
RPH3A, PTPN22, MAPK8, PKLR, SYT7, GAST, EIF2AK3, GPX1, G6PC1, PDE3B, CALM2, CALM3, CALM1, NAMPT, SREBF1, IGF2, PYY, BTBD10, CSH1, NES, PRF1, ATIC, ATF4, GPX5, CSH2,
THADA, GPX4, GLUD1, HLA-DQA2, FFAR4, HSPD1, ADCYAP1, PKM, CAMK1D, SLC2A1, VAMP2, CCK, MTOR, SHB, SYT3, CTLA4, CALCA, LIPE, SNAP23, MLXIPL, ALB, JAZF1, GAL, CHGA, PARP1,
FTO, PRL, KCTD20, STAP2, STK39, FURIN, SUMO4, CORO1C, NOS2, DECR1, NLRP10, PPP4C, AP3S2, PFKM, JAK2, NPY, NUDT3, SLC18A2, UNC13A, MEN1, BAX, CD38, CXCL10, FOXP3, HBA2,
CDK4, INSRR, CRP, DNTT, SOX17, FFAR2, SIRT1, RPS6KB1, FRK, PLA2G1B, STX4, RBP4, STAT1, HBA1, DNAJC3, SOCS1, CACNA1D, IER3IP1, IL1RN, ADAMTS9, CREB1, TGFB1, CELA1, RIMS2, PCIF1,
BCL2L1, TSPAN8, ONECUT1, MRPS31, SCGN, GRP, ST3GAL4, ABCA1, SOX13, SNAPIN, PLA2G6, IGFBP1, CAMK2G, BCL2L11, NGF, TFCP2, KCNQ1, EXTL3, CHD4, SLC16A1, CLCN3, PPP2CA, AGMO, DLX3, FABP2,
SYT9, HADH, HYOU1, IL4, NLRP2, ANXA5, IL6, STYX, SOCS3, KLF11, IFNA1, C2CD4A, ADIPOR1, UCP1, ATP2A3, STAT3, ILDR2, DYNC1I2, RFX6, MGAM, PTPN1, CAMK2B, TRIB3, REG1A, REG3A,
MAPK11, CREM, SYT1, IGF1R, VDR, IL2, ACVR1C, PFKFB2, CCND1, CNOT2, ICAM1, PTPA, POMC, IRF1, CCL2, IL10, HLA-E, HLA-A, FAM111A, PTBP1, NPS, STXBP3, ADIPOR2, VAMP3, NR0B2,
GLB1, GK, VPS26A, PFKFB3, RPS6, IFIH1, MIF, TRPM3, LTA, NR3C1, ATP2B3, ACE, ZDHHC23, CACNA1E, SIRT4, SHBG, PSMD9, IGFBP3, NAPA, NFKBIA, DMBT1, ADRA2A, ACLY, KCNJ3, UNC13B,
GPR39, CFAP410, DGKB, IL1A, HK2, GIMAP5, ERI1, TRH, USF1, SRC, LDHA, LGALS4, ACTB, PBXIP1, NUPR1, CDC42, SNTB2, DNAJC5, RAPGEF3, CELA3B, CHCHD2P9, FOXP2, ZFAND6, TCF3, ACTG1,
CD276, SCD, SSTR5, NDUFA5, GAPDH, AEBP2, VEGFA, MLYCD, MGAT4A, ARNT, PCNA, LRP11, UCN3, EXT2, PTEN, CSN1S1, TPO, REST, RAC1, PTH, MICA, FASN, HSPA4, GSK3B, ADRB3,
AKT2, IRS4, COG2, PTPN2, NIT2, PLD1, RAC3, FXN, RYR1, AIRE, HMOX1, DPT, SOX4, UCP3, MPP2, ATG7, STAT5B, HSH2D, ATF3, RAB3C, ARAP1, UFM1, CDH1, SLC2A14, CPB1,
FADD, MADCAM1, CDK5, PLEKHH1, DOC2B, TNS1, SPATA21, CDX2, USF2, DDRGK1, LMX1A, SFXN5, XIAP, FOS, PPP5C, NNAT, TF, PLRG1, NME3, NME4, ADM, NOTCH2NLA, PTTG1, SOX9, FBP1,
NR2F2, NPRL3, HRK, NOTCH2, IL2RA, SLC30A4, VPS13C, SSTR2, LRPAP1, OMA1, MMD, CISH, GPLD1, EIF4EBP1, CTH, FEM1B, PPP1CB, ATP12A, STC1, ATP4A, NELFCD, INSM1, TM7SF3, CRTC2, PLA2G4A,
CPA6, ALX3, KCNB2, HSPA5, TAP1, PFKL, CDKN2B, CREB3L1, DLK1, SCG5, NRK, HTT, PPP3CB, ADCY8, GUCY2C, SLC30A5, TLR2, KCNMA1, NPR1, IDE, TXN, STK11, APOC3, CASR, PDZD2,
CAMKK2, IL2RG, UGGT2, KCNC2, REEP2, TRPM5, NTS, SERPINE1, KIRREL2, GPER1, EIF2A, DUSP9, KRT20, RNLS, CDKN1C, CALB1, THY1, PTPMT1, MTMR9, ATP2B2, SGPP1, TMEM184A, ARHGDIA, PRKAA2, ITPR3,
FTH1, ARX, VIP, TLE2, SFXN2, ENTPD6, SSTR1, KCNK16, TFAM, TLR3, H3-7, RBM47, SPAG9, FADS1, H3-3B, H3-3A, CASP8, GPR75, ONECUT2, CXCL12, FTL, CHGB, BCL11A, TBC1D1, MYO5A,
EGR1, CLECL1, ZBED3, ETNPPL, CD5, SFXN3, CAMK2D, RPS15, GPR84, SERPINA12, PPP6C, MAPK3, CEBPB, PRKD1, SYP, VGF, ATP6V1H, PPP3CC, ADAM30, SCG2, EMC10, CSN3, ESR2, SLC39A14, CPN1,
PPP2CB, DLL1, PYGB, GPR83, ACACB, FFAR3, IGLV3-21, DYNLT3, CA2, CXCR3, DISP2, HSPA14, DIABLO, SELL, TLR4, MIR27B, BGLAP, NOS1, PPEF1, ZC3H11A, SOX2, MAPK9, ARFIP1, SUN3, SYCN,
GINS1, MAP3K1, PTGS2, AK6, FEM1C, NKX6-2, ATP10D, HMG20A, TG, H4C9, H4C8, H4C11, H4C12, H4C4, H4C3, H4C5, H4C6, H4C1, H4C15, H4C2, TNFSF10, STX6, H4C14, NOVA1, GAN,
HIPK3, H4C16, H4C13, KCNG2, FKBP1A, ATP2C1, BMAL1, CDKN1B, FOXA3, ESPL1, SYT4, B2M, ASS1, PPARD, NOTCH1, TGOLN2, ATP2A2, FGD1, ATF2, PPP1CC, GSR, PYGL, SYT8, APOB, SP1,
GPR27, RAC2, MARK2, PRSS21, SSR4, PNPLA2, IGF2BP3, SPATA2, PYGM, CD40LG, SUCLG2, KCNA4, DMXL2, PPARGC1A, RAB2A, PPP3CA, CD48, SNX19, OTUB2, SPHK1, PTHLH, GNAI3, SPHK2, NTSR2, PCSK1N,
SCG3, RIMS1, SMPD2, STX3, NPY2R, COX8A, ITPR2, PROK1, CDK11A, KCNAB2, MFN1, RAD52, PTPN13, RUNDC3A, BAD, RIPK1, DNM1L, APOA5, P3H4, GART, WDR13, NLRP3, DUX4L9, DUX4L4, NALCN,
MAP3K9, HDAC3, GJC1, REM2, GRM5, STX2, KLF7, TNFRSF10C, ANXA11, RAP2A, CTSB, DUX4L8, MOCS2, PSMA2, HCRTR1, PLD2, ARF6, HDAC1, AIFM1, MIR107, TCF12, STK3, SLC32A1, PDE1C, ATP5F1B,
SLC16A7, BLK, SIRT3, STK26, NRGN, GRB2, RAP2B, RAB1B, SAR1A, ARF3, SLC22A6, SYT2, MBTPS1, SLC16A4, GSK3A, PTS, AKR1B1, PITX1, SLC16A3, NR4A3, AATF, MAP2K3, ACVR1B, AMPD2, TRPM4,
HDAC9, AHR, ADRA2C, ELP1, CNTN5, ATG5, TNFRSF11B, MDK, ITPR1, ARAF, CARD17P, SCARB1, PTPRN2, PSMC6, CHRFAM7A

Gene list: pancreatic beta cell
One of the cells that compose the bulk of the islets of Langerhans and secrete insulin. (BRENDA Tissue and Enzyme Source Ontology, BTO_0000783)
